# UUUCCAA

Organism: Gallus gallus
Source: miEAA, miRBase Seed family mature

microRNAs (1):
gga-miR-12246-3p
